Organism: Danio rerio
Source: FishEnrichr library GO Biological Process GeneRIF
Set type: genes linked to the term through PubMed papers that mention both

Genes (13):
- apela (apelin receptor early endogenous ligand)
- cxcr4a (C-X-C motif chemokine receptor 4a)
- foxi1 (forkhead box i1)
- gdf3 (growth differentiation factor 3)
- jag1b (jagged canonical Notch ligand 1b)
- jag2b (jagged canonical Notch ligand 2b)
- lft1 (lefty1)
- lft2 (lefty2)
- nanog (nanog homeobox)
- ndr1 (nodal-related 1)
- ndr2 (nodal-related 2)
- tdgf1 (teratocarcinoma-derived growth factor 1)
- wnt4 (wingless-type MMTV integration site family, member 4)

Set: hypoblast development (GO:0090008)
